Transcription factor: ZNF793 (zinc finger protein 793)
Species: Homo sapiens
Database: ChEA3 tissue library, liver
Content: genes co-expressed with the factor in samples of this tissue

Co-expressed genes (300):
NANOG, SLC35E3, RP11-307A17.2, RPS6KA5, ZNF347, ZNF382, ORC4, ZNF554, RP11-153M7.3, CHST6, C4orf36, ZNF506, TBC1D8B, ZNF431, FAM227A, BCAS4, ASTN2, ZNF383, OPHN1, TSPAN10, GSG1, SLC9A4, ZNF766, SRGAP3, ZNF829,
ZNF891, RP11-586D19.1, TMEM212, NEDD4, FSIP2, ZNF8, KPNA5, ACBD7, ODF2L, RASEF, ZNF101, MORN3, RP11-648O15.1, ZNF43, AC073065.3, CYSLTR1, ZNF556, ACOT11, MIPOL1, ATP9B, RP11-10O17.1, SPC25, WDPCP, ELOCP33, FTO,
HTN1, DISP2, MRPS17P1, FAM241A, ASB3, ZNF552, ZBTB8B, CFAP54, DRAXIN, ADCY2, CCDC122, MGAT4C, IZUMO2, LRRC74B, ATP1A4, C2orf81, ZNF99, ZNF440, ZNF91, MAPKAPK5, CDKL5, ZNF713, NPFFR1, SAG, MCF2L2,
ZBTB8A, TERB1, WTIP, SMAD2, ZNF283, KCNC4, ZNF814, RPAP2, ZNF726, LRRC57, ZNF665, XKR9, ELAPOR1, POLR2J3, RPS20P22, CHST12, PARP15, SHISA9, KLHL33, SFT2D2, AC004813.1, RNFT2, ZNF445, OR7D2, PCDHA4,
ZNF716, ZNF519, ZNF774, KIR3DX1, EYS, RP5-1000K24.2, GNRHR2, NOPCHAP1, ZNF154, CYP4F8, RP11-402K9.1, MOBP, REXO1L1P, ZSCAN30, HELB, MORC4, ZNF714, RP11-346M5.1, TMEM182, GSTO2, CFAP92, HERC2P8, HERC2P5, SPDEF, ZBTB25,
ATCAY, TMEM45A, ZNF587, LMX1B, FRK, RP5-961K14.2, PBX1, AC017081.1, AC017081.3, GRAMD4P3, TTC6, KCNA7, RP11-497H16.5, TCF23, AL049794.1, CSPG4P12, LINC02210, TMEM236, GYG2P1, RP11-169L17.3, NMNAT1, MTRFR, ZC3H11D, CYB5R5, ZNF785,
ADAMTSL3, FRMPD3, RP11-229P13.2, RP11-124D2.7, CACNG8, LDHAL6CP, RP11-308D16.2, SLC36A2, DDX50P1, SLC4A8, AGO3, CTD-2521M24.4, LRRD1, NOS1, AC009967.3, INTU, DLEU1, HINFP, POTEKP, PPP5D1P, IQANK1, RP11-58E21.1, EPB41L4A, ADGRD2, ZNF708,
CACNA1D, GK5, HAP1, SLC52A1, ATXN3, NEK5, CLSTN2, PDZD2, ZNF26, ZNF765, NHSL2, PLEKHD1, ZNF264, METTL2B, CROCCP3, AC110926.4, PSPN, CCDC30, KLF8, ZNF90, OPRD1, AC073551.1, OLA1P3, ZNF843, LLNLR-304A6.2,
SULT1B1, KIAA1328, EFCAB11, KB-1562D12.2, RP11-390M11.1, GRAMD4P8, ZNF208, DNAL1, RSKR, ZNF321P, SSBP2, CTD-2245F17.3, AC156455.2, SLC24A4, CTD-2554C21.2, TSSC2, AC012513.4, LA16C-431H6.6, RP11-570L14.1, AC074019.2, RP11-124L9.2, PCDHA9, ZNF611, TLCD3B, HCAR1,
GUSBP3, RP11-809N15.3, MDS2, WDR31, MTCO1P25, AL023806.1, CICP27, CEP126, BLOC1S6, ZNF555, CYP4Z2P, NIBAN3, FAM221A, ZNF544, PEAK1, FAM228B, MYT1L, TULP4, DNAAF1, RP11-77H9.1, ZNF549, GABPB2, CFAP251, CDH8, TCEANC2,
ZC3H12D, ZNF620, HMGB1P39, PMCHL1, KMT2C, POLN, SCAND2P, LRRC36, ZNF791, MDM4, MLPH, PDZD7, SLC15A2, RP11-184J23.2, ZIM3, RAD51D, RP1, SVOP, KIAA2012, PCDHGA6, RP11-44D5.1, ZKSCAN3, LRCH3, SCN3B, KCNK6,
P2RX5-TAX1BP3, ASB18, ALDH3B2, RNF222, ZNF844, CRYBB2P1, LINC02898, AP006285.1, AP006285.2, ZNF737, CCSER1, TAOK1, NOS2P3, SLC14A2, RP5-1063M23.3, FGF13, RBM22P2, ZNF562, RP11-2I17.1, SLC60A2, ADAM3A, PHC3, RP11-9J18.1, OR4A14P, USP8
